resistance to chemicals: increased (L-canavanine)
Nakaseomyces glabratus CBS 138, Candida Genome Database phenotype annotations

Parent terms: is a resistance to chemicals: increased

Genes whose perturbation gives this phenotype (1):
- CAN1: null, haploid, classical genetics PMID:37005249
